# mating-type region heterochromatin

Organism: Candida albicans SC5314
Source: Gene Ontology annotations
Aspect: cellular component
Evidence codes: IEA electronic annotation

Heterochromatic regions of the chromosome found at silenced mating-type loci.

Genes annotated directly: located in, IEA (11):
CAALFM_C105750CA, CAALFM_CR06450WA, HDA1, HHT2, HHT21, HST1, HST2, HST3, HTA1, PDS5, PST3

Identifier: GO:0031934
Parent terms: is a heterochromatin
